gns
Homo sapiens, Harmonizome dataset GeneRIF Biological Term Annotations

glucosamine (N-acetyl)-6-sulfatase. The product of this gene is a lysosomal enzyme found in all cells. It is involved in the catabolism of heparin, heparan sulphate, and keratan sulphate. Deficiency of this enzyme results in the accumulation of undegraded substrate and the lysosomal storage disorder mucopolysaccharidosis type IIID (Sanfilippo D syndrome). Mucopolysaccharidosis type IIID is the least common of the four subtypes of Sanfilippo syndrome. [provided by RefSeq, Jul 2008] (NCBI Entrez Gene Database, 2799)

Set type: biological term
Association: gene-biological term associations from literature-supported statements describing functions of genes
Measurement: association by literature curation

Genes (2):
- GNS (glucosamine (N-acetyl)-6-sulfatase)
- PLK1 (polo like kinase 1)
